Organism: Escherichia coli K-12
Source: Gene Ontology annotations
Aspect: cellular component
Evidence codes: IDA direct assay; IEA electronic annotation; IMP mutant phenotype

Genes annotated directly (4):
- rplL: part of, IDA PMID:10747797
- rplV: part of, IMP PMID:13130133; IEA
- rplD: part of, IMP PMID:13130133
- rplJ: part of, IDA PMID:10747797; IEA

Genes annotated directly: part of, IEA (6):
rplA, rplB, rplN, rplO, rpmD, rpmF

Further genes annotated to more specific terms (24):
rpmI, rpmG, rplR, rplY, rplF, rplM, rpmJ, rpmC, rplX, rplS, rpmH, rplP, rpmB, rplE, rplU, rpmE, rplC, rplQ, rplW, rpmA, rplI, rplK, rplT, ykgM

GO term: large ribosomal subunit
The larger of the two subunits of a ribosome. Two sites on the ribosomal large subunit are involved in translation, namely the aminoacyl site (A site) and peptidyl site (P site).
Identifier: GO:0015934
Synonyms: ribosomal large subunit
Parent terms: is a ribosomal subunit
Child terms with annotated genes: cytosolic large ribosomal subunit (34)
